NUAK1 (Homo sapiens): relations recorded in MSigDB transcription factor motif sets

NUAK1 has its expression controlled by ATP12A; BACH1; BACH2; DDIT3; EGR1; EGR2; EGR3; JUN; MTF1; NFE2L2; NKX2-1; NR1H3; RREB1; SRF; ZBTB18.